PMC11373733-ABR-13-34_Suppl1.pdf-179-MXD1_MXD1
Homo sapiens, Harmonizome dataset Rummagene Transcription Factor Associations 2026

Study: PMC11373733
Set type: transcription factor
Association: gene-transcription factor associations from automated text-mining of biomedical literature
Measurement: association by text-mining

Genes (36):
- ALG14 (ALG14 UDP-N-acetylglucosaminyltransferase subunit)
- ARL11 (ARF like GTPase 11)
- ARMC1 (armadillo repeat containing 1)
- ATF5 (activating transcription factor 5)
- CATSPERB (catsper channel auxiliary subunit beta)
- CMSS1 (cms1 ribosomal small subunit homolog)
- DNAJC5B (DnaJ heat shock protein family (Hsp40) member C5 beta)
- FAP (fibroblast activation protein alpha)
- GPD2 (glycerol-3-phosphate dehydrogenase 2)
- HK3 (hexokinase 3)
- IFNAR2 (interferon alpha and beta receptor subunit 2)
- IL2RA (interleukin 2 receptor subunit alpha)
- KLHL11 (kelch like family member 11)
- KRTCAP3 (keratinocyte associated protein 3)
- LAMP1 (lysosome associated membrane protein 1)
- MMP7 (matrix metallopeptidase 7)
- NFKB2 (nuclear factor kappa B subunit 2)
- NHSL1 (NHS like 1)
- NOL4L (nucleolar protein 4 like)
- P4HB (prolyl 4-hydroxylase subunit beta)
- PFKFB2 (6-phosphofructo-2-kinase/fructose-2,6-biphosphatase 2)
- PMEPA1 (prostate transmembrane protein, androgen induced 1)
- PRKAA1 (protein kinase AMP-activated catalytic subunit alpha 1)
- PUS3 (pseudouridine synthase 3)
- RBM14 (RNA binding motif protein 14)
- RMDN3 (regulator of microtubule dynamics 3)
- RTF2 (replication termination factor 2)
- SCYL2 (SCY1 like pseudokinase 2)
- SHTN1 (shootin 1)
- SLC25A44 (solute carrier family 25 member 44)
- TASP1 (taspase 1)
- TNFAIP1 (TNF alpha induced protein 1)
- TUBGCP3 (tubulin gamma complex component 3)
- VAMP7 (vesicle associated membrane protein 7)
- WWC1 (WW and C2 domain containing 1)
- ZNF232 (zinc finger protein 232)
